clear cell meningioma
Rattus norvegicus, Rat Genome Database disease ontology annotations

Identifier: DOID:4210
Parent terms: is a meningioma
Evidence codes: ISO sequence orthology

Genes annotated directly (1):
- Smarce1 (SWI/SNF related BAF chromatin remodeling complex subunit E1): ISO from ClinVar PMID:27993330
